Organism: Homo sapiens
Source: Gene Ontology annotations
Aspect: biological process
Evidence codes: ISS sequence or structural similarity

Genes annotated directly (1):
- SCP2 (sterol carrier protein 2): involved in, ISS

Further genes annotated to more specific terms (19):
ABCA2, ACSL3, CAPN2, CHP1, DGKH, FABP3, HTR2A, HTR2B, HTR2C, LPIN1, MIR30C1, NR1H4, PDGFA, PDGFB, PITPNM1, PITPNM2, PLCH2, RAB38, XBP1

GO term: regulation of phospholipid biosynthetic process
Any process that modulates the frequency, rate or extent of the chemical reactions and pathways resulting in the formation of phospholipids.
Identifier: GO:0071071
Synonyms: regulation of phospholipid anabolism; regulation of phospholipid biosynthesis; regulation of phospholipid formation; regulation of phospholipid synthesis
Parent terms: is a regulation of lipid biosynthetic process; is a regulation of phospholipid metabolic process
Regulates: regulates phospholipid biosynthetic process
Child terms with annotated genes: regulation of phosphatidylinositol biosynthetic process (5); negative regulation of phospholipid biosynthetic process (5); positive regulation of phospholipid biosynthetic process (14); regulation of 1-phosphatidyl-1D-myo-inositol 4,5-bisphosphate biosynthetic process (4); regulation of phosphatidic acid biosynthetic process (2); regulation of phosphatidylcholine biosynthetic process (3)
